# Uterine Angiosarcoma

Organism: Homo sapiens
Source: DisGeNET, all sources
Class: Neoplastic Process

Score below 0.1, mostly text-mined (6):
NUTM2B, TP53, TSC2, YWHAE, NUTM2A, NUTM2D

UMLS: C1336899
